# positive regulation of protein localization

Organism: Xenopus laevis
Source: Gene Ontology annotations
Aspect: biological process
Evidence codes: IEA electronic annotation; ISS sequence or structural similarity

Any process that activates or increases the frequency, rate or extent of a protein localization.

Genes annotated directly (4):
- cdh2.L (cadherin 2 L homeolog): acts upstream of or within, ISS
- jup.S (junction plakoglobin S homeolog): acts upstream of or within, ISS
- vps35.L (VPS35 retromer complex component L homeolog): acts upstream of or within, IEA
- vps35.S (VPS35 retromer complex component S homeolog): acts upstream of or within, IEA

Further genes annotated to more specific terms (30):
- pkp1.S (plakophilin 1 S homeolog)
- cnst.S (consortin, connexin sorting protein S homeolog)
- cdk9.S (cyclin-dependent kinase 9 S homeolog)
- pkp1.L (plakophilin 1 L homeolog)
- pik3r1.S (phosphoinositide-3-kinase regulatory subunit 1 S homeolog)
- cnst.L (consortin, connexin sorting protein L homeolog)
- golph3l.L (golgi phosphoprotein 3-like L homeolog)
- edem1.L (ER degradation enhancing alpha-mannosidase like protein 1 L homeolog)
- edem2.L (ER degradation enhancer, mannosidase alpha-like 2 L homeolog)
- dctn1.L (dynactin subunit 1 L homeolog)
- oaz1.S (ornithine decarboxylase antizyme 1 S homeolog)
- meak7.L (MTOR associated protein, eak-7 homolog L homeolog)
- tpr.S (translocated promoter region, nuclear basket protein S homeolog)
- adcy8.S (adenylate cyclase 8 (brain) S homeolog)
- adcy8.L (adenylate cyclase 8 (brain) L homeolog)
- fgf8.L (fibroblast growth factor 8 L homeolog)
- wls.S (wntless Wnt ligand secretion mediator S homeolog)
- gnai1.S (guanine nucleotide binding protein (G protein), alpha inhibiting activity polypeptide 1 S homeolog)
- wls.L (wntless Wnt ligand secretion mediator L homeolog)
- ier3ip1.L (immediate early response 3 interacting protein 1 L homeolog)
- akt1.S (AKT serine/threonine kinase 1 S homeolog)
- gpr137b.L (G protein-coupled receptor 137B L homeolog)
- zic1.S (Zic family zinc finger 1 S homeolog)
- cdk9.L (cyclin-dependent kinase 9 L homeolog)
- pofut3.L (protein O-fucosyltransferase 3 L homeolog)
- zpr1.L (ZPR1 zinc finger L homeolog)
- gck.L (glucokinase (hexokinase 4) L homeolog)
- epb41.L (erythrocyte membrane protein band 4.1 L homeolog)
- golph3l.S (golgi phosphoprotein 3-like S homeolog)
- pcm1.L (pericentriolar material 1 L homeolog)

Identifier: GO:1903829
Synonyms: positive regulation of cellular protein localisation; positive regulation of cellular protein localization; up regulation of cellular protein localisation; up regulation of cellular protein localization; up-regulation of cellular protein localisation; up-regulation of cellular protein localization
Parent terms: is a regulation of protein localization; is a positive regulation of biological process
Regulates: positively regulates intracellular protein localization
Child terms with annotated genes: positive regulation of protein transport (21); positive regulation of protein localization to chromatin (2); positive regulation of protein localization to lysosome (2); positive regulation of protein localization to nucleus (4); positive regulation of protein localization to cell periphery (4); positive regulation of protein localization to membrane (4); positive regulation of protein localization to cell surface (1)
